# positive regulation of transcription from RNA polymerase II promoter involved in unfolded protein response (GO:0006990)

Organism: Homo sapiens
Source: miEAA, GO Annotations indirect mature

microRNAs (11):
- hsa-miR-93-5p
- hsa-miR-320a-3p
- hsa-miR-320c
- hsa-let-7c-5p
- hsa-miR-124-3p
- hsa-miR-625-3p
- hsa-miR-375-3p
- hsa-miR-125a-3p
- hsa-miR-214-3p
- hsa-miR-30a-3p
- hsa-miR-127-3p
